Cell type: Collecting duct cells, Multiple tissues
Species: Homo sapiens
Database: singleCellBase
Subtypes: Collecting duct intercalated cells; Collecting duct principal cells
Papers: Localization of Cell Receptor-Related Genes of SARS-CoV-2 in the Kidney through Single-Cell Transcriptome Analysis
Tissue: Multiple tissues

Markers, PMID 32903321 (1):
ATP6V1G3

Markers, PMID 32903321 (1):
AQP2
